NFIA-related disorder
Rattus norvegicus, Alliance of Genome Resources disease annotations

A syndrome that has material basis in heterozygous mutation in the NFIA gene on chromosome 1p31 and that is characterized by macrocephaly, seizures, developmental delay, dysmorphic features, ventriculomegaly, and hypotonia.

Identifier: DOID:0060409
Synonyms: brain malformations with or without urinary tract defects; BRMUTD; NFIA-RELATED CONDITION
Parent terms: is a autosomal dominant disease; is a chromosomal deletion syndrome; is a Nervous System Malformations; is a Urinary Tract Abnormalities
Evidence codes: IEA electronic annotation

Associated genes (1):
- Nfia (nuclear factor I/A): implicated via orthology, IEA based on NFIA (Hsa)
